# MESP1 (mesoderm posterior bHLH transcription factor 1)

Organism: Homo sapiens
Source: ChEA3, ARCHS4 co-expression library
Content: the 300 genes whose expression follows the factor's most closely across public RNA-seq samples

Co-expressed genes (300):
TMEM178A CTTNBP2 PRICKLE4 RPL22L1 RPS13P2 RPL37 HSFY2 SORD DDTL DND1 ABHD17AP9 PPIAP30 ATAD3C PFDN2 UBE2D3P1 SCN2A SLC39A4 MTREX NDUFB6 FASLG NETO1 LTB4R2 SNAP25 SAMD11 KCNH1
TSHZ3 GADD45GIP1 ATF1 SCPEP1 MRPL24 GTPBP6 KCNC2 POLR2L PPIA GTF2A2 RPL38 ABCD1P5 PET100 RPS27L CSTF3 RPS20 CBX3P9 STEAP1 CLEC19A FGF6 PRKACG PRAC2 POLR3H SEC61G MRPL14
NUCKS1P1 PGAP4 PRAC1 COX7B COX17 COX20 BOLA3 UQCRQ MSRB2 PDE9A RRM2P2 ATP5MF FTH1P23 CATSPERH TRIM49D1 SLC5A2 FTH1P10 NENF NKX3-1 CBX4 GRIN3B OR10J3 CHRNE JMJD4 CSAG3
KLK2 RBX1 PTENP1 MEA1 HSPE1 NALF2 ARFGEF3 MALSU1 RPL35 AK3P2 NDUFAF4 NDUFA7 NIPAL2 GTF2H2 NUFIP1P1 HTR4 TRMT112 CHRM3 PNISR LSM4 UQCC2 GCSH CENATAC EIF5AL1 PINK1
COMT TM7SF2 COX5A RNF187 PAQR4 POLR2K SLC6A5 SLC25A6 EI24 DHFR DNLZ RGS11 HERC2P3 IL22RA2 CHCHD10 TMA16P2 MND1 RPL6P27 ATP5MC1P3 TKFC MOS TRGC1 DHH UQCRFS1 PTGDR2
HMGA1P3 PTCHD3 GGCX PMS2 TIMM8B CISD3 FGF21 PPDPF HIGD2A MZT2B MGST2 SPON2 SMDT1 COX5AP2 CCDC28A-AS1 POLR2J BCKDK RMND5B IRF2BPL PEX12P1 TAF10 DCXR NDUFB4 POLR2E NUDT8
PLA2G4F SLC45A3 MOCS1 ATP5MK PRELID1P3 NSUN5P2 RETREG1 DMAC1 H2AX MEN1 CBX3P4 NDUFAB1 BAIAP3 UQCR11 TRAP1 MYO6 G6PC3 SRPK3 COX6A1 PLPPR4 PIAS2 NACA4P TMEM134 AKR1B1P2 NOL3
HOXB13 CDKN2A NDUFA5P11 STEAP2 UQCRB TSEN34 NAA10 NDUFV3 SAPCD2 POP5 VEGFB NDUFAF3 HOXC6 UBE2T MAGEA2 CREB3L4 ZBED11 SLC25A3 ARHGEF7 MRPL20 AR VSTM2B MRPS33 MAGEA11 MAP9
ATP6V1C2 COX16 LRRC26 KLK4 PNPLA2 NECAB3 KRT18P3 RAD9A CASP12 ADAMTS7P1 WNT3A TMPRSS2 LYSET SCN3B RPS24 DGAT2 CLUL1 KCNK1 BAD VWA1 SNX18P3 CSAG1 PMEPA1 ATXN2 ABCC12
HMGN2P19 OGG1 CIMIP2A DYNLL1 ELOC NABP2 HMGA1P8 PFKFB1 RPL36 OR7E38P NFIC DNPH1 UBA52 RUSC1 EPN3 CCNH STBD1 CLASP2 CBARP TCEAL3 AMACR DTX1 RPL13A ARMCX3 RHBDL1
RPL6P29 CHRNA2 PEX10 RAB26 ACYP2 PIGZ SERPINA9 GATA2 TIGD6 RPS26 UBE2S ZNF736P1Y NAXE MSH4 PPP1R14B GML H2AJ SNAPC3 TNN KLK15 PHKG1 HDAC1P1 CGREF1 AMH EFNA3
RXYLT1 DRD1 HOMER2 SLC25A4 MPP2 EPN1 NDN EPO FEN1P1 IMMP1L FNDC10 MAGEA3 MRPS34 PGP PMS2P4 CCDC43 IFNL3 MRPL30 SRM RALGAPA1P1 ZNF385B NDUFA2 EFNA2 TARBP1 KIRREL3
